microRNA set: long-chain-alcohol O-fatty-acyltransferase activity (GO:0047196)
Species: Homo sapiens
Database: miEAA, GO Annotations indirect mature

microRNAs (5):
- hsa-miR-1236-3p
- hsa-miR-339-5p
- hsa-miR-578
- hsa-miR-645
- hsa-miR-670-5p
